Disease: Kawasaki disease
Species: Mus musculus
Database: Alliance of Genome Resources disease annotations
Description: A lymphadenitis characterized by swelling of cervical lymph nodes in infants and young children and inflammation of medium-sized blood vessels and that symptoms of fever, congestion of ocular conjunctivae, reddening of lips, reddening of oral cavity, protuberance of tongue papillae and edema of extremities.
Identifier: DOID:13378
Synonyms: acute febrile MCLS; acute febrile mucocutaneous lymph node syndrome; infantile polyarteritis; Kawasaki's disease; Kawasaki syndrome; KD
Parent terms: is a lymphadenitis; is a syndrome; is a vasculitis; is a vascular skin disease
Evidence codes: IEA electronic annotation

Associated genes (25):
- Adipoq (adiponectin, C1Q and collagen domain containing): marker via orthology, IEA based on ADIPOQ (Hsa)
- Ager (advanced glycosylation end product-specific receptor): marker via orthology, IEA based on AGER (Hsa)
- Btnl2 (butyrophilin-like 2): implicated via orthology, IEA based on BTNL2 (Hsa)
- Ccr2 (C-C motif chemokine receptor 2): implicated via orthology, IEA based on CCR2 (Hsa)
- Ccr5 (C-C motif chemokine receptor 5): implicated via orthology, IEA based on CCR5 (Hsa)
- Cd40 (CD40 antigen): implicated via orthology, IEA based on CD40 (Hsa)
- Cd40lg (CD40 ligand): implicated via orthology, IEA based on CD40LG (Hsa)
- Clu (clusterin): marker via orthology, IEA based on CLU (Hsa)
- Crp (C-reactive protein, pentraxin-related): implicated via orthology, IEA based on CRP (Hsa)
- Flt1 (FMS-like tyrosine kinase 1): marker via orthology, IEA based on FLT1 (Hsa)
- Hmgb1 (high mobility group box 1): marker via orthology, IEA based on HMGB1 (Hsa)
- Hmox1 (heme oxygenase 1): implicated via orthology, IEA based on HMOX1 (Hsa)
- Hp (haptoglobin): marker via orthology, IEA based on HP (Hsa)
- Hspa1a (heat shock protein family A (Hsp70) member 1A): implicated via orthology, IEA based on HSPA1A (Hsa)
- Hspa1l (heat shock protein 1-like): implicated via orthology, IEA based on HSPA1L (Hsa)
- Il18 (interleukin 18): implicated via orthology, IEA based on IL18 (Hsa) | marker via orthology, IEA based on IL18 (Hsa)
- Il1b (interleukin 1 beta): marker via orthology, IEA based on IL1B (Hsa)
- Mbl2 (mannose-binding lectin (protein C) 2): implicated via orthology, IEA based on MBL2 (Hsa)
- Mmp9 (matrix metallopeptidase 9): marker via orthology, IEA based on MMP9 (Hsa)
- Nppb (natriuretic peptide type B): marker via orthology, IEA based on NPPB (Hsa)
- Selp (selectin, platelet): marker via orthology, IEA based on SELP (Hsa)
- Timp1 (tissue inhibitor of metalloproteinase 1): marker via orthology, IEA based on TIMP1 (Hsa)
- Tlr4 (toll-like receptor 4): marker via orthology, IEA based on TLR4 (Hsa)
- Tnf (tumor necrosis factor): implicated via orthology, IEA based on TNF (Hsa)
- Vegfa (vascular endothelial growth factor A): implicated via orthology, IEA based on VEGFA (Hsa)
